Gene-disease associations from all sources, text mining included, DisGeNET
Organism: Homo sapiens

EPILEPTIC ENCEPHALOPATHY, EARLY INFANTILE, 57: KCNT2
EPILEPTIC ENCEPHALOPATHY, EARLY INFANTILE, 58: NTRK2
EPILEPTIC ENCEPHALOPATHY, EARLY INFANTILE, 59: GABBR2
EPILEPTIC ENCEPHALOPATHY, EARLY INFANTILE, 60: CNPY3
EPILEPTIC ENCEPHALOPATHY, EARLY INFANTILE, 61: ADAM22
EPILEPTIC ENCEPHALOPATHY, EARLY INFANTILE, 62: SCN3A
EPILEPTIC ENCEPHALOPATHY, EARLY INFANTILE, 63: CPLX1
EPILEPTIC ENCEPHALOPATHY, EARLY INFANTILE, 64: RHOBTB2
EPILEPTIC ENCEPHALOPATHY, EARLY INFANTILE, 65: CYFIP2
EPILEPTIC ENCEPHALOPATHY, EARLY INFANTILE, 66: PACS2
EPILEPTIC ENCEPHALOPATHY, EARLY INFANTILE, 67: CUX2
EPILEPTIC ENCEPHALOPATHY, EARLY INFANTILE, 68: TRAK1
EPILEPTIC ENCEPHALOPATHY, EARLY INFANTILE, 69: CACNA1E
EPILEPTIC ENCEPHALOPATHY, EARLY INFANTILE, 7: KCNQ2
EPILEPTIC ENCEPHALOPATHY, EARLY INFANTILE, 70: PHACTR1, TBC1D7
EPILEPTIC ENCEPHALOPATHY, INFANTILE OR EARLY CHILDHOOD, 1: PPP3CA
EPILEPTIC ENCEPHALOPATHY, INFANTILE OR EARLY CHILDHOOD, 2: GABRB2
EPILEPTIC ENCEPHALOPATHY, INFANTILE OR EARLY CHILDHOOD, 3: ATP6V1A
EPIPHYSEAL CHONDRODYSPLASIA, MIURA TYPE: NPR2, SPAG8
EPIPHYSEAL DYSPLASIA, MULTIPLE, 1, SEVERE: COMP
EPIPHYSEAL DYSPLASIA, MULTIPLE, 3: COL9A3
EPIPHYSEAL DYSPLASIA, MULTIPLE, 3, WITH MYOPATHY: COL9A3
EPIPHYSEAL DYSPLASIA, MULTIPLE, 4: SLC26A2
EPIPHYSEAL DYSPLASIA, MULTIPLE, 5: MATN3, XBP1
EPIPHYSEAL DYSPLASIA, MULTIPLE, 6: COL9A1
EPIPHYSEAL DYSPLASIA, MULTIPLE, 7: CANT1
EPISODIC ATAXIA, TYPE 2, AND EPILEPSY: CACNA1A
EPISODIC ATAXIA, TYPE 5: CACNB4
EPISODIC ATAXIA, TYPE 6 (disorder): SLC1A3
EPISODIC PAIN SYNDROME, FAMILIAL, 1: TRPA1
EPISODIC PAIN SYNDROME, FAMILIAL, 2: SCN10A
EPISODIC PAIN SYNDROME, FAMILIAL, 3: SCN11A
ERYTHROCYTOSIS, FAMILIAL, 2: VHL
ERYTHROCYTOSIS, FAMILIAL, 5: EPO
ERYTHROCYTOSIS, FAMILIAL, 6: HBB
ERYTHROCYTOSIS, FAMILIAL, 7: HBA1, HBA2
ERYTHROCYTOSIS, JAK2-RELATED, SOMATIC: JAK2
ERYTHROKERATODERMIA VARIABILIS 3 (disorder): AP1S1, ATP7A, CCS
ERYTHROKERATODERMIA VARIABILIS ET PROGRESSIVA 1: GJB3, GJA1, SMIM12
ERYTHROKERATODERMIA VARIABILIS ET PROGRESSIVA 2: GJB4, SMIM12
